Ankylosis of joint
Homo sapiens, Enrichr library PheWeb 2019

Set type: genes mapped to variants associated with a trait
Resource: http://pheweb.sph.umich.edu/

Genes (18):
- FOXO6 (forkhead box O6)
- MAN2A2 (mannosidase alpha class 2A member 2)
- ATP6AP1L (ATPase H+ transporting accessory protein 1 like (pseudogene))
- FOXG1 (forkhead box G1)
- SOX5 (SRY-box transcription factor 5)
- STEAP4 (STEAP4 metalloreductase)
- TNFSF14 (TNF superfamily member 14)
- HUNK (hormonally up-regulated Neu-associated kinase)
- SLC35D1 (solute carrier family 35 member D1)
- CLYBL (citramalyl-CoA lyase)
- TNKS (tankyrase)
- LRRK1 (leucine rich repeat kinase 1)
- DNAH11 (dynein axonemal heavy chain 11)
- ANXA10 (annexin A10)
- PDGFD (platelet derived growth factor D)
- DENND4C (DENN domain containing 4C)
- ROBO2 (roundabout guidance receptor 2)
- UNC45A (unc-45 myosin chaperone A)
